CREB1_K562_hg19_2 (part 1 of 2)
Homo sapiens, Harmonizome dataset ENCODE Transcription Factor Binding Site Profiles

Set type: transcription factor binding site profile
Association: gene-transcription factor binding site profile associations by binding of transcription factor near transcription start site of gene in cell line
Measurement: transcription factor DNA-binding by ChIP-seq

Genes (3481):
ATAD2B, MRPL12, UTP14A, SEC61G, LOC100270804, COPS3, BLOC1S3, ZNF543, PTPN11, MTURN, DEPDC1B, DYRK1A, DHX33, COX20, CRLS1, BLTP3A, CTH, SPATA2L, FLJ21408, SWI5, CCT6B, APBA3, ITFG2, MGAT2, LRRC59,
POLR2B, H2AC25, CLPTM1L, SNORA21, FMO4, SERTAD3, DXO, CINP, HECTD1, MCTS1, TRNT1, UFL1, PTBP3, TPT1, NDUFB2, CCND3, ZNF565, SNORD30, SNRPG, TMEM232, NEK2, PXT1, SCN9A, SARS2, TNFSF9,
MAGT1, CNOT6L, MAD2L1, PHOSPHO2, MCF2L2, COQ10B, SNORA24, BRAF, MKS1, MBIP, ELP3, TOM1L2, BLOC1S5-TXNDC5, MIRLET7I, GLA, UBA6, SEC13, RPL13, PKN2, STAT3, HSPH1, SNORD31, CBX3, GARS1, RNASEH2B,
NR1H2, POLB, ADPRS, ATM, POU2F3, NUP35, MDK, PPM1K, SUPT6H, RNASEH2A, RBM6, SNORD42B, RBM15, NCAPG2, SNORD50B, PLEKHA3, TOB2, RSL1D1, CYB5R4, OXNAD1, NKRF, COPB1, CCNI, EEF1AKMT3, STON2,
NAA50, WIPI1, SYNGAP1, SPATA24, LOC728613, LOC100289361, PPIL3, PURB, UBE2H, RBM14-RBM4, UBE2W, TSSC4, FBXO33, CCDC191, MRPL24, CCDC157, PSMD7, TMX2, ZNF133, FASTKD1, EID1, ANKRD13C-DT, MIR658, SULT4A1, TOMM40,
THOC6, MOB1B, RABGEF1, CBX8, ANP32E, FEM1A, ANKRD11, EPCIP-AS1, ANAPC11, SNORD99, STK38L, CMTR1, ZNF224, PJA2, ADAR, ARF5, SNHG5, KIF18A, AHI1-DT, ADGRF3, TEX14, TMED2, TRUB1, HDLBP, TMX3,
WDR74, OTULIN, ERH, APMAP, TTI1, ZSWIM6, CHKA, LOC389247, RBM42, NMD3, SPRING1, BTN3A1, TAF10, TMEM129, SNORD80, MSL3B, TSC22D2, HADH, C9orf78, GCLC, ATL1, NUP98, CENPK, TMEM97, STARD7,
MGME1, FBXO28, TIMM29, ARMCX3, NUP54, HTATSF1, ZNF460, MTMR9, TBC1D17, CREBZF, CHLSN, WRNIP1, CAMTA2, SRSF11, SNORD76, ZKSCAN1, LARP1B, CACYBP, APH1A, COG5, CDK11A, MIR17HG, ZNF589, PRR14, SEC24B,
PRRC2C, REV3L, RIC1, TIMMDC1, FGFR3, NFXL1, CCNT1, PFAS, SP2, GAS5, C1orf122, THAP5, MRPL36, AFG3L2, CNPY3, PPWD1, POC5, RTRAF, FBXO4, UFSP2, LOC728739, ATG13, SNORD68, OAZ1, RPS6,
RPS8, UQCC6, MACO1, NIPA2, GMPPB, TYMS, NUFIP1, BRWD1, BEX4, ZNF146, TM9SF4, PTGES3, RBKS, GNA12, PIK3C3, MED23, LSM10, EIF3A, CCNT2, TRIB1, TSC2, ASAH2B, SCRIB, TMEM101, OXCT1,
ZZEF1, ATG5, DUSP28, FAM177A1, ADAT2, TFE3, NSUN3, HNRNPUL1, ZCCHC2, ZNF219, TEDC1, PCBP2, H2BC11, SPRED2, BBIP1, SDE2, DSTYK, CD55, MR1, CNOT7, AK8, PEX2, EIF3K, MORF4L2, CCDC25,
PREPL, KRABD3, COPS8, HAUS2, YPEL5, MRPS28, MARCHF4, MRPS27, SF3B2, HAUS5, CCT6A, WDR3, H2AZ1, PMS1, RAB7A, PCBP1-AS1, STK26, ARL14EP, SIVA1, DHRS1, FAU, ZSWIM7, PPBPP2, PLAU, MARK3,
MDH1, OCEL1, LOC441242, GADD45A, SNORA14B, SSR4, SEC24B-AS1, CCDC159, FANCB, TRIM28, ADAMTS3, OSBP, MIR4784, ZDHHC3, GAPDHS, SNX14, HNRNPL, MIR3175, PRDM4, AZI2, KLHDC3, MTMR12, TMEM131, TBP, BLOC1S6,
STT3B, AGPAT4, UTS2B, USP45, WDR36, STMP1, BIRC2, PAK1IP1, SNORD47, CNOT1, POLR2K, TMEM205, MRPL47, TBC1D22A, LOC100132356, ABT1, RPL22L1, MMACHC, MGST3, PDZD8, PHF1, CDKN2C, HERPUD2, CFDP1, NDUFV1,
TWF1, COPS7A, UBAC1, TRAF4, PBK, IKZF5, MIR4449, GTF3C6, ST13, EPN1, ASGR1, CTNNB1, TIGD7, MED30, JOSD2, NFS1, ZCCHC3, KMT2E, RANGAP1, TBC1D25, ATP6V0C, MICOS10, LIG3, ISCA1, SDR39U1,
SRSF2, KIF9, GRK4, RABGAP1, RNASEK-C17orf49, LOC100131691, CCDC13, ARID3A, RPL23, ZNF670, RAB11B, PMF1, FBXL19-AS1, NARS1, FMC1, LCMT1, RNF138, HBP1, SCAND1, TOR1AIP2, LINC01465, BRK1, TARBP2, DOLK, POLR1F,
SMIM19, SPTLC1, ZNF189, UBXN8, NHP2, PRRT1, MEX3B, SLC35E1, TNFAIP1, MIR1539, BRF2, RAB5B, DNAJB14, SCFD1, NSMCE2, SFPQ, RPS5, CCDC138, FBXO34, ZPR1, GARIN5A, SRSF8, PSMB1, SS18L2, FN1,
ZNF268, ATP5ME, CEP95, SOCS7, ZNF628, MARCHF3, SRSF3, DIAPH3, NSD3, HNRNPF, CTDP1, SETD3, HMX3, TSPYL1, LRTOMT, DDX11L2, PRPF38B, CCDC61, SENP2, NECAP1, MTR, H1-2, PRKRA, ENSA, MZF1,
LIAS, H2BC12, SAMTOR, NSD2, ANKRA2, SPACA9, ATP10D, ZNF487, TSC1, TRMT6, SOD1, RTF2, FOS, SNX16, TECPR1, PFDN2, PRMT3, DPH6, ZEB2-AS1, NAPB, MRPL13, AP4E1, DNAJA3, ARIH1, AKT1S1,
USP1, ZNF184, TYK2, CPLANE2, FKBP15, ELL2, CLSPN, RAP1B, MYL6, RPS19, BRCA1, COPB2, POLA1, ZNF672, DNTTIP2, BACH2, BBS7, ACSL3, SUB1, SREK1, RNF217, MAGOH, JMY, GCC2, MIR638,
HDAC8, SYNJ1, CCNK, SCYL3, SMARCD2, SYNCRIP, ATOSA, MED27, VTRNA1-2, ZBTB5, SPHK2, ZNF644, CYP4V2, BTN2A1, LINC00235, STK11IP, ARL13B, LINC00273, LDLR, LYPLAL1, LONP2, PACRGL, GET1, FAM3C, THOC1,
PLEKHB2, ZNF561, SDF2, MRM3, ACSM4, TOMM6, MIR3188, BORCS7-ASMT, ZFYVE28, SNORD74, RGS5, RPS11, YTHDF2, ZDHHC5, GOLT1B, NDUFB6, ZNF527, MRPL21, POLDIP2, DENND4A, ZC3H8, KIFAP3, DNAJC9, SNORA48, SNHG12,
ISCU, IQGAP2, SNRPA, LRP6, ZNF451, TMEM203, CDADC1, BTN3A2, SERINC3, SNX3, MIR4741, GLB1L, RELT, CALU, GHITM, TTC13, PHF7, ADO, SHCBP1, LHPP, EXOSC7, TIMM10, H2BC26, KDM4B, PIK3R4,
SETD7, PIP4K2A, NOP58, CLOCK, SYT10, ZC3H18, PDXP, TRAIP, USP36, CCDC174, DNAJC25-GNG10, MTMR4, ZNRD2, DSCR4, TRMT10A, CHEK2, HSD17B12, LOC100289230, GOLGA5, EXOC4, RPL10, ENY2, PRKAG1, VTI1A, MCMBP,
MIR3184, MAP3K12, CAMTA1, CEP120, SETX, RPLP0, LARP7, FBXO15, CCDC15, DNAJC19, MRPL46, ZNF331, LAMTOR5, FUBP1, DNAJC30, YTHDF3, RPS3, PEX3, DDAH2, XRN2, COQ5, ZNF225, RNU12, API5, RBM39,
MIR3648-1, FANCA, CDCA3, SAP30BP, PDIA6, GK, PSMD13, INPP5K, PRRC1, MED26, TMEM128, HDAC4, PCNX4, H1-4, STAT5B, NUP37, GAB2, AASDH, LMNB1, MED20, FASTKD4, CRY2, PARN, HSPA13, CSTF3,
RNF41, SETD5, PTMA, ANKS1A, SLC10A7, CEP57L1, B3GAT3, PSME4, FRG1, NSMCE1, DNAJC9-AS1, RRP1B, TMEM126A, GSK3A, ALKBH2, CASS4, WDR82, NIP7, SNHG15, SIRT3, ATP5MC1, DPP9, BRWD1-AS1, BOD1L1, MIR9-1,
EIF4E, EIF1AX, HNRNPDL, STX4, BRD10, XRCC1, AGTPBP1, TMED7-TICAM2, SPCS2, TRIP13, EFR3A, EFCAB14, AHCTF1, GTF2H1, CKS2, SLC35A4, USP8, MEA1, ATG4B, METTL3, PABIR3, SELENOK, PCNP, LMBRD1, POLR2M,
CLCC1, RAB8A, GGCX, JADE1, MDM4, KXD1, FAM20B, SRP54, DPM1, HSP90AB1, GSTA4, CMAS, SREBF2, MAD2L1BP, RPL36A-HNRNPH2, NOP14, PHF20, SCLY, RIOK1, H2AC6, NCOA3, NAPA, E2F5, TSPOAP1, LARS1,
PSME3, C11orf71, ZNF200, APLP2, ANKRD13C, LOC256880, CFAP410, TIGD5, CD81, MTCH2, PMPCA, MIR3651, C1GALT1C1, ZSCAN22, MAP3K11, HNRNPA1, NNMT, MZT2A, DDX3X, MKRN2, SLC20A2, IDI1, FKBPL, MYBPC2, FBXL20,
CPOX, EED, RPS29, AGO3, CAMKMT, THUMPD1, FKBP14, SNORA78, CEP63, NDUFS7, RAD23A, UQCRQ, SRSF5, TES, UBE4A, CBFA2T2, FABP5P3, HEMGN, AFG3L1P, EHMT1, CELF1, H2BC7, ECD, GEMIN8, ZYG11A,
RNASEK, PTRH2, CALM1, CCAR1, TPP2, ZFAT, CXorf38, CRELD1, MIF, GNB1, TPX2, CHMP4A, GPR108, SEC22B, AGPAT1, RPRD2, RBM22, ATP6V1A, RABAC1, H2BC15, HERPUD1, H2AC20, ZNF222, ZNFX1, ZNF37A,
MLXIP, EIF3H, TTC21A, WDR59, SNORD77, GPR153, ABCA8, TIMM10B, ZNF248, USP48, MIR4727, TP53BP2, PITHD1, MXD1, SYN1, UBAC2, CHPF, MED29, CENPL, SLC39A10, ZFAND2B, NSUN4, ZFC3H1, MMAB, DNAAF2,
DMTF1, SLC35F5, H2BC5, FANCC, DCDC1, KCTD20, BRMS1L, HNRNPA3, OCIAD1, LINC00526, RPS26, KBTBD8, STAG1, FAM162A, SIK3, SLC25A36, APOO, NME1-NME2, CENPE, NR6A1, MIR191, UNC13A, GLOD4, MED6, C5orf15,
MIR592, MTF1, DMAC1, DHRS12, STK16, HIBCH, PIKFYVE, STX18, PARPBP, FOSL1, PMS2, ZNF746, CFAP20, TIMM50, MAP3K7, AAMP, KMT2D, ZRANB3, TMEM9B, FOSB, EFCAB7, PCF11, AQR, ARMCX6, CDC26,
ZNF584, CALM3, TOPBP1, CEBPZ, TRAF7, WARS1, KMT2A, PLEKHA8, FAM222A, NCBP2, NCR3LG1, TTF1, VRK2, YES1, ISY1-RAB43, DNAJB11, COX7C, TCF25, ZNF548, LOC100507564, PPP4C, TAF2, NAA38, UTP11, PSMD14,
SSR4P1, RNU4ATAC, EIF4A2, METTL1, LOC100287944, ZNF830, GRWD1, FTO, SLC19A1, NEDD1, C1orf74, LANCL2, C19orf53, GUF1, VWDE, NOP53, PSME3IP1, LINC00467, TAF13, GK5, MGA, PABPN1, ZMAT2, KLHL12, ARF1,
CDKN2AIP, SLC7A11, CLINT1, NUP205, HMG20A, ZNF653, CCP110, CTDNEP1, TBX18, SPAG4, QTRT2, SLC30A1, CARNMT1, LPXN, TRIAP1, VIPAS39, METTL21A, TMC7, ODAD3, NUMA1, SEL1L, HSCB, RNF141, H2AC12, CA5BP1,
NCBP1, CLN5, CNOT9, ST7L, LAP3, YRDC, EIF2B4, PNN, MFSD11, NDUFAF3, RTL8A, HARBI1, ZNF837, SLC9B1, MIR3124, TRA2B, STX5, TRAPPC2B, PHOSPHO2-KLHL23, REV1, SMARCAD1, SCAF11, ZFYVE1, SNORD55, TOB1,
TTBK1, ZNHIT2, SAMD10, KDM6A, RNF146, GTF2A1, SMU1, PAQR3, SMG5, ISY1, FAR1, CFAP119, VTRNA1-1, PSMC4, SRPRA, H3C10, PRPSAP2, TENT4A, TXNL4B, CREM, SLC33A1, USP37, SNORD6, STRN, DERL2,
SLC27A4, EIF2AK3, ATP1B3, MFN2, SNORA84, CCDC86, HECA, TMEM259, IPPK, ST3GAL5, KCTD7, TRIM52, GEMIN8P4, SNORA50C, XPO1, TM9SF2, TIPIN, SPSB3, CDK2AP2, RIPOR3, KHDC4, UBE2S, PPP4R3A, LSMEM1, NIPSNAP2,
RUNDC3A, TACC3, SP8, VDAC2, SEC24C, UBL3, HNRNPC, UBE2T, ZNF263, MANF, CUTA, SENP3, SERINC1, UNC50, LOC100507217, TSNAX, SAGE1, PCM1, ZFP36L2, DCUN1D4, TMTC4, VPS37B, CSTF2T, SAMD4B, CEP131,
NRDC, BDP1, BIN3, HSPA14, XAB2, POLR3D, SELENOI, ESYT2, FANCD2, KIAA1328, KCNAB2, YIF1A, HUS1, TMUB2, AP3S1, RSPRY1, GLYR1, CDC73, ASF1A, KLHL2, AIMP2, ZNF410, TUBB1, H2BC8, SNORA71D,
ASNS, CHFR, TRAPPC10, SCG2, ITM2A, B3GNT2, APOC1P1, SMIM14, CNOT2, DNAJB9, CSNK1G2, SMARCA5, EXOSC4, EIF3D, ADNP, KNL1, PLAGL1, HSPA4, LIN54, RUVBL1, TPGS2, UBALD1, ZNF394, STK17B, ARL1,
XPNPEP1, COLGALT1, DAZAP2, TMX4, EIF2S2, R3HCC1L, SEC16A, RPA2, ATP11B, NDUFB5, RALBP1, SESN1, GSPT1, PRP4K, PURG, ZNF883, MIR423, STXBP5, SS18L1, TSPAN31, ZNF767P, GALC, TLE4, ZNF706, TXNL1,
MIR17, SLC35B4, BAZ1B, LRRC47, FAM131A, PSMB8, YJU2B, UQCRB, MED7, SNHG7, ERCC5, SLC31A1, TNKS, STRAP, EEF1A1, SEPTIN2, LRIF1, MOSPD2, MSH4, RPS3A, LOC283922, ZBTB14, SCLT1, R3HDM1, ZNF229,
BABAM1, POFUT4, KAT6B, MCM6, PDCD4, RB1, TFIP11, RPL27, ANKHD1, RPL7L1, LINC00471, SLBP, PKM, ITPR1, GTF3C2, RSAD1, LIPT1, EIF4A1, HIBADH, RNF187, VAMP3, HYAL3, SSU72, ACOX3, MED17,
RPL13A, LRRC8A, ZFAND2A, DYNLT2B, UPF3B, RELA, LAPTM4A, DSE, GORASP1, CAMLG, TIMM21, NOC4L, PUS7L, NOA1, PSMA7, COX7A2L, EPM2AIP1, RNASEH2C, H2BC17, DUSP8, ZDHHC9, ZNF10, LAMTOR3, RNF5P1, NBAS,
PEX1, BCAP29, HM13, IPO11, ST7-OT4, UBE2I, LINC00265, TBCK, SPMAP1, NAA35, NUDT15, TRAK2, SIK1, PARP6, SLC25A38, DCUN1D3, WASHC3, ATAD2, TUBB2A, DGAT1, MAP4K5, PPP1R7, CDKN2D, RPS28, UBB,
PRORP, THAP4, RFC1, AMN1, PIGG, EMG1, DUSP1, MIR4645, RFT1, PAXBP1-AS1, PRPF40A, METTL13, RCE1, SRRD, FOXK2, NEU1, RPL36AL, RLIM, TPR, PPM1B, SF1, HLA-E, CENPF, XRCC2, SEC24D,
IRGQ, CNOT8, PROSER1, CPEB2, ABHD17A, CAHM, PPP3R1, HCFC1, ZNF749, RPUSD2, ATP6AP2, HNRNPU, TSFM, RPL5, MTX2, MOCS3, EZH2, PRKACB, NCAPG, SLC2A12, YJU2, TMEM267, SLC36A4, HSPE1, GDPGP1,
ATG4A, ROMO1, CALM2, AHCYL1, MICOS10-NBL1, PHF6, ZC3H6, ZNF37BP, PNKD, ZCCHC9, EARS2, LOC644961, PDCD6, ZNF576, DUSP3, SNORD46, DHX36, SRRM1, KDM3A, FBXO45, AIMP1, LBR, BTAF1, IRAG1-AS1, USP49,
RPS7, VEZT, DAPK3, RPL9, TSG101, NTRK1, POLG, FGD6, BYSL, CCDC169, ZSCAN31, NDUFV3, NDUFAB1, TBC1D22B, LRRC40, EOLA1, ZKSCAN5, ORC1, XPO4, SNORA64, ITPRIP, RBBP8, USP2, ILRUN, EXT1,
AP5S1, ZW10, GLRA1, BBLN, DHX57, NR2C1, EGR4, GUK1, CCNL2, RBM18, MED14, QSER1, SNORA10, SLC75A1, GALNT4, N4BP2L2, H4C4, PRDM10, MIR4647, MAP4, RECQL4, CPQ, TLN1, FASTKD3, SLC45A4,
TSTD2, COPE, ANKRD37, ZNF438, GDE1, HNRNPLL, VMA12, NUS1, TRAPPC2, RPS23, UBQLN1, MECR, TARS1, GPAM, SLC35B1, PAFAH2, AHI1, ACTL6A, PPAN, HMGXB3, SERF2-C15ORF63, HLTF, NSUN6, BCAS2, ITGAV,
EXOC6B, MARCHF5, POLR1H, CREB3L2, CREBBP, KLF6, SNORA9, PSMB2, ARG2, BCL6, RPL39, PRKRIP1, IRS2, NR4A2, CXXC1, SCFD2, RASAL2, MRPS21, XRN1, ARRDC1-AS1, BDNF-AS, CENPN, NAF1, RNF44, SPCS3,
PITPNA, TMEM245, LOC100506469, TBCC, KLHL21, PARK7, VAPB, PPP1R15B, FAM53C, SPAG9, SP1, SAR1A, CCDC47, CCDC85B, NIF3L1, RHOBTB3, FOXO3, PAPOLA, MIR3913-1, TTC28-AS1, CD74, AOPEP, INIP, LIPT2, ABHD2,
CGB2, LOC100506083, RO60, DDX21, PLPBP, IBTK, ILF3, GABARAP, PEAK1, H2AC13, FBXL9P, LCORL, TTK, ERF, SLC40A1, LEKR1, RPL21P28, LRRC14, TRMT61A, FAHD2A, MON2, SLC71A3P, NOP10, ZNF668, USP5,
GPS2, KIF5C, NEFH, ZNF669, UNK, PWP1, JUND, KLHL28, RDH14, HYOU1, GSTO1, DNAJB4, GCAT, WDR33, RPRD1A, SLC25A46, LOC728024, SPATA6, GSTCD, RANBP1, ITPKC, MIR3687-1, BLOC1S5, CIAPIN1, TLNRD1,
SNORD50A, KDM1B, C1D, GLB1, POLDIP3, KLHDC2, CUL4A, ZNF260, UTP15, IRF2BP1, SLC25A19, TFCP2, ETV2, NOL10, PSMD3, KLC1, DNAAF19, C8orf44-SGK3, TMEM127, MIR1282, PINX1, RAB28, C2orf69, MTO1, LOC100288842,
USP20, ICE1, PSMD10, CFAP68, TM2D2, LUC7L, B3GALT4, MTHFD1L, UBR1, DHFR2, OTX1, PGAP2, LENG9, PUM3, UBR2, INTS7, LUZP1, CDC45, DDX42, CCPG1, PBRM1, CRK, EMD, OGDH, NUP58,
ZNF684, DNAH14, CFAP97D1, DARS2, C12orf57, TCF3, SSBP1, NUP160, MIR663A, COQ9, ZDHHC4, MBTPS1, BICD2, SIAH2, TAF8, ANKZF1, FAM149B1, IFT172, SLC25A40, HAUS8, CPSF6, C19orf48P, ZC3H13, PRSS27, GRK6,
MANBAL, LYRM1, ALG2, MRPS33, POT1, PQBP1, CENPBD1P, PTCD2, ZNF76, MTBP, RAB30, LOC146481, ISG20L2, SLC25A5, WBP11, TMEM170A, ATF6, CCDC50, ALYREF, DCTN4, AIG1, RPS6KA5, CEP44, SRRM2, AP2B1,
FBXW2, GATAD2A, UAP1, KAT8, GOLIM4, C5AR2, DTWD2, PTOV1, PPIL4, MLH1, RANBP2, GTF3C1, DNAI3, ANKHD1-EIF4EBP3, RRM1, ZNF552, ZC3H10, IRF2BPL, PSENEN, MAPKAPK5-AS1, EMC2, DCAF16, TPRG1L, KIF1B, TMEM147,
ESPL1, ZFPL1, ZNF326, CATSPERD, ZNF213, MFAP1, CEP83, SBDS, SPAST, LRRC57, CPEB3, METTL4, SCG3, OSBPL8, DHX29, DRC8, RPL12, ADIPOR2, MRPS17, CASP9, PDE6D, NKAP, INO80E, RPN1, ERGIC2,
MIS12, TCP11L2, GTPBP10, ICE2, STAG3L4, LOC644656, PEX12, SNX17, ZNF3, EIF2S3, ARMC5, GOLGA2, KLF11, CENPW, COPS4, EIF4B, JMJD6, PWWP2A, C9orf163, COX8A, ZBTB21, POGLUT2, UBAP2, ZNF683, BTBD7,
HINT3, RPLP2, RWDD1, ERLIN2, SDCBP, ADAMTS6, PPP1R15A, RPF2, WDR43, TRAF2, ZNF839, PICALM, FDXR, WFDC3, ATXN1L, CCDC150, SMARCAL1, HAUS7, DDX23, MIR4453HG, RBM4B, SEPTIN7P9, EXOSC9, CHEK1, ETV1,
ATG16L1, LMTK2, RNFT2, CLDND1, CHM, MIR4469, SNAR-G2, ZNF436-AS1, ZNF593, COPZ1, PPP1R3F, DTL, KIAA1143, PNPLA6, RAB21, HMGN4, CAPN10, ING4, CCDC117, SNORA70, MKKS, MPV17L2, IFT74, WDR26, ST7,
NDUFA13, CCDC77, ZNF711, RXYLT1, SAMSN1, AKAP17A, ACTR1B, TBL1X, ARL4A, HPS4, COA5, NUP188, ASH2L, GTPBP8, RBM3, POLR3E, PPP2R3B, WDR18, ILF2, LOC100379224, SUGT1, LIN52, UBQLN2, NPHP4, NFX1,
ATG3, H3C12, MAP4K1, ENTR1, CENPC, CTU2, HES1, ASPSCR1, DHDDS, SUV39H2, GLTP, THRAP3, SNORD15A, CREB3, MORN2, CCT4, SKIL, TM9SF3, CKAP2L, MTG2, PSMB5, RFESD, ERI3, FAF1, FLJ30679
